Organism: Homo sapiens
Source: KEA3, BioGRID 2021 library
Content: binding partners from BioGRID

Interacting proteins (7):
- ADRB2 (adrenoceptor beta 2)
- BCAR1 (BCAR1 scaffold protein, Cas family member)
- CALM1 (calmodulin 1)
- FSHR (follicle stimulating hormone receptor)
- HSP90AA1 (heat shock protein 90 alpha family class A member 1)
- IKBKG (inhibitor of nuclear factor kappa B kinase regulatory subunit gamma)
- NEDD4 (NEDD4 E3 ubiquitin protein ligase)

Kinase: GRK4 (G protein-coupled receptor kinase 4)
